# ZNF600 (zinc finger protein 600)

Organism: Homo sapiens
Source: ChEA3 tissue library, colon
Content: genes co-expressed with the factor in samples of this tissue

Co-expressed genes (300):
ZNF816, RP11-707G14.8, PDCL3P4, MTCO1P14, PDCL3P3, RP11-15E18.5, UBBP2, EIF3KP1, RP3-445O10.1, ZNF789, RP4-778K6.1, FSIP1, RP11-546B8.5, SPDYE15, NIFKP3, NSUN3, RP11-402P6.3, RP11-402P6.4, ATP5MGP4, CTB-88F18.4, CTC-250P20.1, RPL30P15, RP11-219G10.1, TEN1-CDK3, MTHFD2P7,
RP11-972K6.1, PPIAP15, WARS2, RPL5P26, KRT8P29, AP4B1, CAP1P2, ZNF808, TUBB8P9, RPL27AP5, MMAA, CTB-85P21.1, SIRT5, RP11-218F4.2, RP11-345K20.2, MRPL35P4, RP11-701I24.1, NOL12, NPM1P25, AC067945.3, RP11-182N22.7, CCDC162P, ZBED5, MRRF, ATP5PBP7,
RP11-730G20.2, PSME3IP1, RP11-274J2.1, AC097711.1, PRKAB1, MRPS31, RPL29P24, ZNF345, NEK3, MRPS25, RP11-267M23.6, RP11-52I18.1, CCDC74BP1, HIGD1AP9, HMGB1P9, CTC-457E21.5, ZNF321P, PSMB3P2, ASS1P1, RPL21P65, RPL37P23, CTC-398G3.2, MRAP, CTA-242H14.1, RP11-643G16.4,
RP1-303A1.1, SULT1A2, ZNF57, HIGD1AP10, DYNLL1P6, AC015688.3, RP11-750I4.2, RPS14P8, NAT2, RP11-756A22.7, CCDC175, ST13P2, MTND2P9, ZNF875, RP11-259P15.3, CCDC32, AC005300.5, SLC44A3-AS1, IGLV3-6, PSMC1P2, KRT8P38, NPM1P8, UBE2D3P1, RP11-419N10.5, VPS35P1,
ASS1P9, FABP5P10, MPI, KRT18P41, ZNF468, CNST, ZNF525, AC090602.2, BCL2L14, NIT1, AC019181.3, AKR1B10P1, BTF3P2, ZMYM6, PRR13, PYY2, NPM1P5, RP11-445N18.3, YWHAEP1, HMGN2P46, CEACAMP2, RP1-37E16.12, MOGAT3, GRAMD2B, TRAV12-3,
DYNLL1P3, RPL23AP11, GOT2P3, KRT18P10, ZNF845, TNMD, AC093698.1, JRKL, CYP3A5, CEACAMP5, AP000347.4, SLC25A5P8, TINAG, RP11-504P24.3, RP11-196I18.3, ZNF701, KB-1396H2.2, IGKV1OR2-11, IGKV1OR2-9, AP000925.2, RP3-454G6.2, TPTE2P1, RPL7P37, SRA1, KRT8P17,
RP5-882O7.4, CTC-398G3.1, SMPDL3B, PTMAP3, PMPCAP1, RPL14P3, RP11-214N15.5, AC244489.1, SMIM31, ABHD11, ZNF28, RNF7P1, CTB-1048E9.7, ACVR2A, RPL29P11, RPL36AP40, HMGB1P45, ZNF253, RPL7AP2, RP4-635E18.9, RPL23AP3, ZNF181, RPL17P44, LAP3P2, KRT8P21,
RP11-745O10.4, KRT18P32, RP11-794C22.2, MYL6P5, ZNF417, NHERF4, BOLA3P3, RP11-377D9.1, RP11-313P13.4, RPL7P51, ZNF492, ATP5PDP2, RPL21P66, RPL5P7, STX19, RP11-520P18.1, SDHCP4, RPL7P33, RP11-74C1.2, RP11-15H20.8, COQ9, VMA12, TUBA4B, NME6, RP4-595K12.1,
CHMP4A, PPIAP16, PMM2, RPL29P2, CNTD1, RP11-54C4.2, KRT18P20, ARPC3P5, RPL18P13, MED11, ZNF141, RP5-1057J7.1, CTC-329H14.1, IGHV3OR16-6, RP11-333A23.2, RP11-232L2.1, UBBP1, AP003419.11, OR7E14P, KRT8P10, HNMT, KRT17P1, RP11-618N24.1, ACTG1P4, AC009500.2,
ELOCP29, DLEC1, AKR7L, EPS8L3, RP11-136I14.3, SUOX, RP11-728C8.1, RPL23AP83, RP11-419C5.2, THAP12P2, RP11-156F23.2, KCNC2, EEF1GP8, RP1-164F3.8, HSPA8P4, RP1-21O18.3, HNRNPA1P9, EAPP, RP11-529H20.3, RP5-1120P11.4, RP11-528A10.2, GAPDHP73, NUDT7, GCSHP3, TXNP4,
RPL13AP6, MPPE1, AKR1C5P, IGHV3-22, NR2C1, RP11-320A16.1, HEMK2, KRT18P60, DDX19B, RP11-65N13.6, RPL7P60, THTPA, CNN2P4, PTMAP4, HSD17B3, TEX11, PSPC1P1, SUMO2P10, MRPL46, AMT, AC006483.5, KRT18P35, ACTG1P19, RP3-467N11.2, RP11-343H5.4,
FMO5, GPR39, TRAV20, SPDYE4, USP3, RP11-471B18.1, KRT8P1, RP11-112N19.1, UBBP5, RPL5P6, BTF3P6, ATP5F1AP3, KRT8P22, SLC25A5P3, ZNF550, NOSTRIN, KRT18P63, TMEM139, CA2, RP11-549L6.2, AC004938.5, TMED10P1, TMEM254, LMNTD1, RP11-395A23.1
